interleukin-34-mediated signaling pathway (GO:0061514)
Homo sapiens, miEAA, GO Annotations indirect mature

microRNAs (1):
hsa-miR-28-5p
